GO term: hydroxymethylbilane synthase activity
Species: Danio rerio
Database: Gene Ontology annotations
Description: Catalysis of the reaction: H2O + 4 porphobilinogen = hydroxymethylbilane + 4 NH4.
Identifier: GO:0004418
Parent terms: is a transferase activity, transferring alkyl or aryl (other than methyl) groups
Aspect: molecular function
Evidence codes: IBA biological aspect of ancestor; IEA electronic annotation

Genes annotated directly (2):
- hmbsa (hydroxymethylbilane synthase a): enables, IEA; IBA
- hmbsb (hydroxymethylbilane synthase, b): enables, IEA; IBA
